# neuronal action potential propagation (GO:0019227)

Organism: Rattus norvegicus
Source: miEAA, GO Annotations indirect mature

microRNAs (2):
rno-miR-29a-3p, rno-miR-9a-5p
